Gene set: 16289389-Table2b
Species: Homo sapiens
Database: Harmonizome dataset GeneSigDB Published Gene Signatures
Study: PMID:16289389
Link: http://genesigdb.org/genesigdb/signaturedetail.jsp?signatureId=16289389-Table2b
Set type: PubMedID
Association: gene-PubMedID associations by PubMedID of publication reporting gene signature
Measurement: association by data aggregation

Genes (8):
- DUT (deoxyuridine triphosphatase)
- HEATR6 (HEAT repeat containing 6)
- MYCBP2 (MYC binding protein 2)
- PAX5 (paired box 5)
- PTPRC (protein tyrosine phosphatase receptor type C)
- RPL27 (ribosomal protein L27)
- SRRM1 (serine and arginine repetitive matrix 1)
- VAV3 (vav guanine nucleotide exchange factor 3)
